Cell type: Damage-associated transient progenitor cell, Lung
Species: Mus musculus
Database: CellMarker 2.0
Papers: Inflammatory Signals Induce AT2 Cell-Derived Damage-Associated Transient Progenitors that Mediate Alveolar Regeneration. Cell stem cell 2020 (PMID 32750316)
Tissue: Lung
Condition: normal

Marker genes (2):
- Krt8 (keratin 8): experiment (PMID 32750316)
- Cldn4 (claudin 4): experiment (PMID 32750316)
